Organism: Homo sapiens
Source: CellMarker 2.0
Tissue: Oral cavity
Condition: normal

Marker genes (2):
- ITGAM (integrin subunit alpha M): experiment (PMID 31291983)
- Gr1: experiment (PMID 31291983)

Cell type: Myeloid derived suppressor cell (MDSC), Oral cavity
Cell Ontology: CL:0000889
Papers: Contributions of T cell dysfunction to the resistance against anti-PD-1 therapy in oral carcinogenesis. Journal of experimental & clinical cancer research : CR 2019 (PMID 31291983)
